# BIOCARTA_RNAPOL3_PATHWAY

Organism: Homo sapiens
Source: MSigDB 2026.2.Hs, BioCarta pathways

RNA polymerase III transcription

Members (7):
TBP, GTF3C3, SSB, GTF3C1, GTF3C4, GTF3C5, BRF1
